Set: Transcription factor domain, fungi
Species: Saccharomyces cerevisiae
Database: YeastEnrichr library InterPro Domains 2019
Set type: genes whose proteins contain a domain or belong to a family

Genes (21):
- ASG1 (Asg1p)
- CAT8 (DNA-binding transcription factor CAT8)
- CHA4 (Cha4p)
- DAL81 (Dal81p)
- GAL4 (galactose-responsive transcription factor GAL4)
- HAL9 (Hal9p)
- HAP1 (Hap1p)
- MAL13 (transcription factor MAL13)
- MAL33 (transcription factor MAL33)
- PDR1 (drug-responsive transcription factor PDR1)
- PDR3 (drug-responsive transcription factor PDR3)
- PDR8 (Pdr8p)
- PPR1 (Ppr1p)
- PUT3 (Put3p)
- RDR1 (Rdr1p)
- RSF2 (Rsf2p)
- SEF1 (Sef1p)
- STB4 (Stb4p)
- STB5 (Stb5p)
- TBS1 (Tbs1p)
- TEA1 (Tea1p)
